GO term: positive regulation of piRNA transcription
Species: Xenopus laevis
Database: Gene Ontology annotations
Description: Any process that increases the frequency, rate or extent of the synthesis of piRNA.
Identifier: GO:0140543
Parent terms: is a positive regulation of DNA-templated transcription; is a regulation of piRNA transcription
Regulates: positively regulates piRNA transcription
Aspect: biological process
Evidence codes: ISS sequence or structural similarity

Genes annotated directly (1):
- mybl1.L (MYB proto-oncogene like 1 L homeolog): acts upstream of or within, ISS
